intracellular monoatomic ion homeostasis
Bos taurus, Gene Ontology annotations

A homeostatic process involved in the maintenance of a steady state level of monoatomic ions within a cell. Monatomic ions (also called simple ions) are ions consisting of exactly one atom.

Identifier: GO:0006873
Synonyms: cellular monoatomic ion homeostasis
Parent terms: is a monoatomic ion homeostasis; is a intracellular chemical homeostasis
Child terms with annotated genes: intracellular monoatomic anion homeostasis (5); intracellular monoatomic cation homeostasis (270)
Aspect: biological process
Evidence codes: IEA electronic annotation; ISS sequence or structural similarity

Genes annotated directly (2):
- RHCG (Rh family C glycoprotein): involved in, IEA
- RHAG (Rh associated glycoprotein): involved in, ISS

Further genes annotated to more specific terms (275):
CDH5, TRPC4, HPX, ATP13A5, ATP2A3, SLC39A12, LOC407218, ITPR1, CYB561A3, WNT5A, SLC9C1, GCM2, TNFRSF11A, CACNA1A, RYR3, SLC4A10, PACS2, CD40, COX19, SLC12A5, TMEM9, CYB561, SLC9A8, SLC1A1, SCO2,
FRRS1, KCNJ13, ATP6V1B2, ANXA6, CKB, SLC24A1, TRPM7, VMA22, TRPC6, MICU1, P55943, ATP2A1, TMEM178A, PICALM, SLC41A1, OSBPL2, SLC30A8, HEPHL1, PML, SLC11A2, ATP6V0D1, SLC40A1, MCOLN1, BAK1, CA2,
CCL5, ATP4B, STIM2, MT3, SLC9A2, KCTD17, TMCO1, SLC30A7, NUBP1, DRD3, ABCB7, SCNN1G, CNR1, RGN, CYBRD1, ASPH, TGM2, PTH1R, TMEM87A, CCL8, MYC, SLC4A11, FKBP1B, HCRTR1, TRPA1,
LOC613358, SLC35G1, AFG3L2, SPPL2C, HMOX1, SLC30A9, PRKACA, PPT1, A0ABI0NRW7, CASR, VPS54, TRPC7, STC1, MICU3, MT1A, TRPC1, MCUB, ATP6V0A1, A0AAA9S9T4, SCNN1A, SLC26A3, CNNM4, HAMP, HVCN1, RAB7A,
TMC8, A0A3Q1MM35, SLC4A7, CCL3, A0A3Q1NGZ9, GLRX3, SLC39A13, DRD4, SLC7A11, MT2A, A0AAA9TZS7, PTH, PKHD1, ATP13A1, ATP1B3, ATP6AP2, SLC4A5, FXN, TUNAR, ATP6V1H, LOC112441543, ATP4A, CISD1, SLC39A8, CALB2,
SLC24A4, ATP6AP1, SLC30A1, ATP6V1G1, EDNRA, ATP7A, G3N313, ATP2B1, MCU, PDZD8, ATP1B2, LOC107132075, SLC9A5, ATP1A1, EDN1, FBXL5, SLC9A1, ACO1, SYNPO, SLC11A1, SOD1, KCNMA1, SCNN1B, SLC4A4, ATP2B4,
STOML2, P55942, PLN, LETM1, ATP1B1, LACC1, SLC24A5, TM9SF4, MTNR1A, ATP6V1B1, WFS1, TMEM165, TRPC3, ATP6V0D2, SMDT1, STIM1, ATP6V1A, SCARA5, TFRC, CCDC47, SLC39A7, SLC24A3, LAMP1, GPR39, NPTN,
ATP6V0A2, NPPC, RMDN3, A0AAA9TJD5, FTL, CFTR, NCOA4, LOC783993, COX11, SLC4A8, ATP6V0A4, SLC10A7, DHRS7C, RAB39A, SV2B, CAV1, KCNK16, BOLA2B, CHRNA7, IREB2, ATP2B2, HTR2B, F1MUL1, SLC4A9, SLC9A3,
MCUR1, FTMT, ATP2C1, RAB38, SLC24A2, A0AAA9T9A8, SLC39A4, TMEM175, CLCC1, MECR, LOC101905830, PSEN1, ATP6V1D, GDF2, SLC30A10, RYR1, HTR2A, LOC112445020, A0AAA9T4U7, TF, LOC104970886, GPHR, RYR2, TPCN2, EDN2,
WNK4, CHP1, ADCY10, SLC39A14, KCNH1, RAB20, HJV, SLC8A1, SLC30A5, BMP6, SLC9A9, RNASEK, STC2, CLN3, FTH1, SLC39A6, SLC9A4, SMAD5, VAPB, KCNQ1, G3MWZ8, ZNG1, TSPOAP1, SLC8A2, TMEM163,
ATP1A3, CALB1, CDH23, EGLN1, ATP1A4, G3MXN1, ATP13A4, ATP12A, DMTN, SMAD1, CAV3, GRN, TFR2, FATE1, SLC8A3, LOC533308, ATP13A2, MAIP1, CLN5, ATP1A2, SELENOK, TRPC2, HCRTR2, LOC101907769, CAV2
